GO term: tyrosine decarboxylase activity
Species: Drosophila melanogaster
Database: Gene Ontology annotations
Description: Catalysis of the reaction: L-tyrosine = tyramine + CO2.
Identifier: GO:0004837
Parent terms: is a carboxy-lyase activity
Aspect: molecular function
Evidence codes: IEA electronic annotation; TAS traceable author statement

Genes annotated directly (2):
- Tdc2 (Tyrosine decarboxylase 2): enables, TAS PMID:15691831; IEA
- Tdc1 (Tyrosine decarboxylase 1): enables, TAS PMID:15691831; IEA
